# IL-12 signaling

Organism: Homo sapiens
Source: INOH, ConsensusPathDB

Genes (7):
IL12RB2, STAT4, IL12A, IL12RB1, JAK2, IL12B, TYK2
